Organism: Homo sapiens
Source: DISEASES (Jensen lab), knowledge channel; confidence from 1 to 5

Genes annotated directly (4):
- GNPTG (N-acetylglucosamine-1-phosphate transferase subunit gamma): confidence 5, MedlinePlus | confidence 4, UniProtKB-KW
- NEU1 (neuraminidase 1): confidence 5, MedlinePlus
- MCOLN1 (mucolipin TRP cation channel 1): confidence 5, MedlinePlus | confidence 4, UniProtKB-KW
- GNPTAB (N-acetylglucosamine-1-phosphate transferase subunits alpha and beta): confidence 5, MedlinePlus | confidence 4, UniProtKB-KW

Further genes annotated to more specific terms (2):
- MYO5B (myosin VB)
- STX3 (syntaxin 3)

Term: mucolipidosis
A lipid storage disease that is characterized by increased storage of carbohydrates and lipids.
Identifier: DOID:0080488
Synonyms: mucolipidoses
Parent terms: is a lipid storage disease
Child terms with annotated genes: mucolipidosis II alpha/beta (1); mucolipidosis III alpha/beta (1); mucolipidosis type IV (1); mucolipidosis III gamma (1); glycoproteinosis (6)
